# protein delipidation (GO:0051697)

Organism: Homo sapiens
Source: miEAA, GO Annotations indirect mature

microRNAs (12):
hsa-let-7a-5p, hsa-let-7b-5p, hsa-miR-101-3p, hsa-miR-124-3p, hsa-miR-192-5p, hsa-miR-215-5p, hsa-miR-218-5p, hsa-miR-24-3p, hsa-miR-34a-5p, hsa-miR-376a-3p, hsa-miR-376b-3p, hsa-miR-877-3p
